amyloid precursor protein catabolic process
Homo sapiens, Harmonizome dataset GO Biological Process Annotations 2015

The chemical reactions and pathways resulting in the breakdown of amyloid precursor protein (APP), the precursor of beta-amyloid, a glycoprotein associated with Alzheimer's disease. (Gene Ontology, GO_0042987)

Link: http://amigo.geneontology.org/amigo/term/GO:0042987
Set type: biological process

Genes (8):
ABCG1 APH1A CLN3 DHCR24 NCSTN PSEN1 PSEN2 PSENEN
